GO term: phosphorylation
Species: Nakaseomyces glabratus CBS 138
Database: Gene Ontology annotations
Description: The process of introducing a phosphate group into a molecule, usually with the formation of a phosphoric ester, a phosphoric anhydride or a phosphoric amide.
Identifier: GO:0016310
Parent terms: is a phosphate-containing compound metabolic process
Child terms with annotated genes: protein phosphorylation (107)
Aspect: biological process
Evidence codes: IEA electronic annotation

Genes annotated directly (2):
- SLN1 (histidine kinase): acts upstream of or within, IEA
- CAGL0L00869g: acts upstream of or within, IEA

Further genes annotated to more specific terms (107):
CAGL0J05940g, CAGL0L11550g, CKA2, CAGL0K07458g, CAGL0C02893g, CAGL0H09152g, CAGL0K11990g, CAGL0B04147g, CAGL0H06259g, CAGL0J03432g, GCN2, CAGL0M08404g, SSK2, CAGL0C05005g, CAGL0H10208g, CAGL0G05720g, DUN1, CAGL0K11275g, CAGL0M02299g, CAGL0K01617g, CAGL0F09075g, CAGL0J03872g, PHO85, KSS1, CAGL0D02244g,
MKK1, CAGL0G02607g, CAGL0G04455g, PKH2, CAGL0J04972g, STE11, CAGL0H01639g, SNF1, CAGL0M13167g, SKY1, CAGL0M09361g, YGK3, CAGL0H10318g, CAGL0H01837g, CAGL0K06479g, CAGL0I08349g, CAGL0D02002g, CAGL0I04422g, CAGL0L06820g, CAGL0K02167g, CAGL0K00693g, CAGL0M10153g, CAGL0M03729g, CAGL0K02299g, CAGL0I03498g,
CAGL0C03509g, CAGL0F03707g, CAGL0H07535g, CAGL0D01694g, CAGL0H08019g, CAGL0K01661g, CAGL0F08415g, CAGL0B03509g, CAGL0E05720g, CAGL0M08360g, CAGL0L07810g, CAGL0I07513g, CAGL0H00979g, CAGL0K05709g, CAGL0K08514g, CKA1, CAGL0I06248g, CAGL0J11308g, SLT2, CAGL0M11396g, CAGL0G03047g, CAGL0G06138g, RAD53, CAGL0M02519g, BCK1,
ATG1, YPK2, CAGL0G01716g, HOG1, CAGL0F03311g, PBS2, CAGL0I09504g, CAGL0M13541g, CAGL0K12496g, CAGL0K11550g, CAGL0B01925g, CAGL0B04301g, CAGL0J05082g, CAGL0J11638g, CAGL0L12650g, CAGL0M08316g, CAGL0D06600g, YAK1, CAGL0F00913g, CBK1, CAGL0H03245g, CAGL0I08899g, CAGL0F00649g, RIM15, CAGL0K04301g,
CAGL0K10604g, VPS15, IRE1, FUS3, CAGL0H03553g, CAGL0I05390g, CAGL0G09020g
